post-translational protein modification
Mus musculus, Gene Ontology annotations

The process of covalently altering one or more amino acids in a protein after the protein has been completely translated and released from the ribosome.

Identifier: GO:0043687
Synonyms: post-translational amino acid modification; post-translational modification; posttranslational amino acid modification; posttranslational modification; posttranslational protein modification; PTM
Parent terms: is a protein modification process
Child terms with annotated genes: C-terminal protein amino acid modification (11); post-translational protein acetylation (3); protein poly-ADP-ribosylation (15); protein auto-ADP-ribosylation (12); protein modification by small protein conjugation or removal (790)
Aspect: biological process
Further genes annotated only to more specific terms: 820
Evidence codes: IBA biological aspect of ancestor; IDA direct assay; IEA electronic annotation; IMP mutant phenotype; ISO sequence orthology; ISS sequence or structural similarity

Genes annotated directly (16):
- Map3k12 (mitogen-activated protein kinase kinase kinase 12): involved in, IDA PMID:8663324
- Stt3a (STT3, subunit of the oligosaccharyltransferase complex, homolog A (S. cerevisiae)): involved in, IBA
- Tpst1 (protein-tyrosine sulfotransferase 1): involved in, IDA PMID:9501187; ISO
- Usp34 (ubiquitin specific peptidase 34): involved in, IEA
- Large1 (LARGE xylosyl- and glucuronyltransferase 1): acts upstream of or within, IMP PMID:12140558
- Atg5 (autophagy related 5): involved in, IDA PMID:11266458
- Sirt2 (sirtuin 2): involved in, IEA
- Vipas39 (VPS33B interacting protein, apical-basolateral polarity regulator, spe-39 homolog): acts upstream of or within, IMP PMID:27435297
- Rps6ka5 (ribosomal protein S6 kinase A5): involved in, ISS; IEA; ISO; ISS PMID:12773393
- Rhbdd1 (rhomboid domain containing 1): involved in, IDA PMID:22795130
- Sumf1 (sulfatase modifying factor 1): involved in, IDA PMID:12757706; ISS; IEA; ISO
- Naa50 (N(alpha)-acetyltransferase 50, NatE catalytic subunit): involved in, IDA PMID:16507339
- Stt3b (STT3, subunit of the oligosaccharyltransferase complex, homolog B (S. cerevisiae)): involved in, ISS; IBA; ISO
- Hlcs (holocarboxylase synthetase (biotin- [propriony-Coenzyme A-carboxylase (ATP-hydrolysing)] ligase)): involved in, ISO
- Aurkb (aurora kinase B): involved in, IDA PMID:24034696
- Prkcd (protein kinase C, delta): involved in, ISO

Genes annotated directly: involved in, IEA; ISO (6):
Metap1d, Ccna2, Cdk2, Ttl, Padi4, Pdf

Genes annotated directly: involved in, ISS; IEA; ISO (7):
Baz1b, Dcaf1, Golga7, Jak2, Pkn1, Rps6ka4, Zdhhc9
